Gene set: GOBP_REGULATION_OF_MITOCHONDRIAL_TRANSLATION
Species: Homo sapiens
Database: MSigDB 2026.2.Hs, GO biological process
Description: regulation of mitochondrial translation
Exact source: GO:0070129

Members (22):
- MPV17L2 (MPV17 mitochondrial inner membrane protein like 2)
- METTL8 (methyltransferase 8, tRNA N3-cytidine)
- FASTKD3 (FASTK mitochondrial RNA regulator 3)
- MALSU1 (mitochondrial assembly of ribosomal large subunit 1)
- UQCC2 (ubiquinol-cytochrome c reductase complex assembly factor 2)
- TRUB2 (TruB pseudouridine synthase family member 2)
- MIURF (mitochondrial elongation factor 1 upstream open reading frame)
- SLC6A6 (solute carrier family 6 member 6)
- RPUSD3 (RNA pseudouridine synthase D3)
- ALKBH1 (alkB homolog 1, histone H2A dioxygenase)
- DDX3X (DEAD-box helicase 3 X-linked)
- SHMT2 (serine hydroxymethyltransferase 2)
- RMND1 (required for meiotic nuclear division 1 homolog)
- NFAT5 (nuclear factor of activated T cells 5)
- RPUSD4 (RNA pseudouridine synthase D4)
- MTG2 (mitochondrial ribosome associated GTPase 2)
- MTG1 (mitochondrial ribosome associated GTPase 1)
- TACO1 (translational activator of cytochrome c oxidase I)
- C1QBP (complement C1q binding protein)
- COA3 (cytochrome c oxidase assembly factor 3)
- NSUN3 (NOP2/Sun RNA methyltransferase 3)
- LRPPRC (leucine rich pentatricopeptide repeat containing)
